ZSCAN20 (zinc finger and SCAN domain containing 20)
Homo sapiens, TransmiR v3, ChIP-seq

Level 1: binding at a predicted promoter (42):
- hsa-mir-101-1
- hsa-mir-10a
- hsa-mir-11401
- hsa-mir-12136
- hsa-mir-1244-1
- hsa-mir-1273c
- hsa-mir-1293
- hsa-mir-1302-10
- hsa-mir-1302-3
- hsa-mir-153-1
- hsa-mir-21
- hsa-mir-3183
- hsa-mir-3185
- hsa-mir-3188
- hsa-mir-3194
- hsa-mir-3202-1
- hsa-mir-3671
- hsa-mir-4258
- hsa-mir-4292
- hsa-mir-4312
- hsa-mir-4477a
- hsa-mir-4521
- hsa-mir-4666a
- hsa-mir-4690
- hsa-mir-4793
- hsa-mir-486-1
- hsa-mir-548l
- hsa-mir-554
- hsa-mir-5787
- hsa-mir-6068
- hsa-mir-612
- hsa-mir-615
- hsa-mir-624
- hsa-mir-6721
- hsa-mir-6740
- hsa-mir-6775
- hsa-mir-6800
- hsa-mir-6859-2
- hsa-mir-6882
- hsa-mir-6883
- hsa-mir-7-3
- hsa-mir-8089

Level 2: binding at a promoter supported by high-throughput data (27):
hsa-mir-561, hsa-mir-1278, hsa-mir-628, hsa-mir-562, hsa-mir-581, hsa-mir-1276, hsa-mir-4485, hsa-mir-1253, hsa-mir-6853, hsa-mir-6816, hsa-mir-4727, hsa-mir-6833, hsa-mir-6859-3, hsa-mir-3662, hsa-mir-5581, hsa-mir-4522, hsa-mir-26a-2, hsa-mir-4459, hsa-mir-5001, hsa-mir-3680-1, hsa-mir-605, hsa-mir-6852, hsa-mir-3651, hsa-mir-5091, hsa-mir-3157,
hsa-mir-548bb, hsa-mir-6875
